Set: PMC5709060-pcbi.1005840.s015.xlsx-NRAS HRAS up-Mean Of The Median Expression Levels For NRAS- And HRAS-mutated Samples Shown In The Parenthesis Respectively Was Computed
Species: Homo sapiens
Database: Enrichr library Rummagene signatures
Study: PMC5709060
Set type: gene sets mined from supplementary tables of open-access papers
Resource: https://rummagene.com/

Labelled up (270):
AARSD1, ABCA5, ABCC12, ABCC8, ABCF3, ACE, ACOX2, ACP1, ACSF3, ACSL3, ACVRL1, ADCY1, ADCY9, AFAP1L1, ALDOA, ALG14, ANO2, APBA2, APOA4, APOLD1, ARHGAP22, ARL16, ASPSCR1, ASRGL1, ATAD3A,
ATAD3B, ATAD3C, ATG4D, ATP5MC2, ATRAID, B3GNT9, B4GALT7, BDH1, BLMH, CA14, CABP1, CACNA2D2, CACNB2, CALHM4, CALM3, CAMK2B, CAMKMT, CARS1, CC2D2A, CCDC149, CCDC28B, CCNO, CDH5, CHRM3, CISD3,
CKMT2, CNTN2, COASY, COL11A2, COXFA4, CRCP, CRYL1, CTAGE1, CTAGE15, CTAGE4, CTAGE6, CTAGE8, CTAGE9, CTIF, CUEDC2, DAND5, DCBLD1, DCLK2, DERL3, DMKN, DNAI1, DRC4, DUOX1, DUOX2, DUOXA1,
DUOXA2, E4F1, EDNRB, EFCC1, EID2B, ELOVL1, ENPP3, ERMP1, ESAM, ESYT3, EXOC3L2, FAAP20, FAM3D, FAM81A, FGD5, FGF12, FLT4, FN3K, FSCN2, FZD4, GABRB3, GAMT, GARRE1, GASK1B, GNAS,
GPIHBP1, GPR160, GPR61, GSDMC, H2BC13, HADHA, HDAC1, HECW2, HES1, HIBCH, IGDCC3, IGDCC4, IL17RC, INPP5A, IPO13, JAZF1, JMJD7-PLA2G4B, JPH2, KCNAB1, KCNC1, KCNC3, KCNC4, KCNJ16, KCNK10, KCNK16,
KCNK3, KCTD1, KIAA0319L, KIAA1191, KIFC3, KLHL23, KNSTRN, KRT222, KRT78, LAMB2, LDB2, LDLRAP1, LETM1, LHFPL3, LHPP, LMF1, LMTK1, LRRN2, LRTM2, LYRM4, MACROD1, MAPRE3, MCF2L, MESP1, MGST2,
MIA2, MMP15, MON1A, MRPS27, MSI1, MXD4, MXRA7, NAGS, NAPA, NBEA, NDFIP1, NDUFC2, NDUFC2-KCTD14, NECAB3, NHERF2, NIT1, NOSTRIN, NOTCH1, NOVA1, NPNT, NQO1, NRSN1, NRSN2, NSD2, NUP210L,
PCDH7, PDE7B, PDE8B, PDIK1L, PDK4, PDZD2, PEBP4, PHGDH, PIGZ, PIK3C2B, PIP, PKIG, PLA2G4B, PLCD4, PLCE1, PLEKHB1, PLPP1, PLPP3, PLVAP, PNMA8B, PODXL, POLR3K, PPM1H, PPP2R2C, PRKRIP1,
PROK1, PRORP, PTDSS1, PTGES3L-AARSD1, RAPGEF4, RASL10B, RETREG1, RHOBTB1, ROBO4, RPS6KA1, RUSF1, SCAMP5, SCARB1, SCARF1, SCN4A, SDF4, SH3RF3, SHANK3, SHISA2, SIRT2, SLC15A2, SLC16A6, SLC25A10, SLC4A3, SLC9A2,
SLCO2A1, SMTN, SMTNL2, SNAP47, ST3GAL1, ST3GAL3, ST6GAL2, STC2, STIM1, STOML1, SYT3, TAS1R1, TBKBP1, TBX2, TBX3, TBXT, TKFC, TMC3, TMCO4, TMEM101, TMEM204, TMEM205, TMEM240, TMEM37, TMEM86A,
TMEM88, TMEM94, TNPO2, TP53I11, TPH1, TRAPPC9, TSPAN18, TUBG2, UBAC2, UCK1, VPS26B, VPS52, VWF, WDR25, WNT3A, WNT4, YBEY, ZBTB48, ZFYVE28, ZNF219
